Set: Physical Addiction
Species: Homo sapiens
Database: Harmonizome dataset DisGeNET Gene-Disease Associations
Link: https://www.disgenet.org/browser/0/1/0/C0278080
Set type: disease
Association: gene-disease associations curated from genetic association studies
Measurement: genetic association by data aggregation from genome-wide association and other genetic association studies

Genes (17):
NISCH POMC GAL FGFR3 OPRL1 OPRM1 PNOC OR2AG1 OPN4 BTG3 ATG5 NOL3 WAS ATG7 CNIH3 NLN THOP1
